loss of speech
Homo sapiens, Harmonizome dataset HPO Gene-Disease Associations

Link: http://compbio.charite.de/hpoweb/showterm?id=HP:0002371
Set type: phenotype
Association: gene-phenotype associations by mapping disease genes to disease phenotypes
Measurement: association by data aggregation

Genes (12):
- AARS2 (alanyl-tRNA synthetase 2, mitochondrial)
- ABCD1 (ATP binding cassette subfamily D member 1)
- ADAR (adenosine deaminase RNA specific)
- ARSA (arylsulfatase A)
- BSCL2 (BSCL2 lipid droplet biogenesis associated, seipin)
- CHMP2B (charged multivesicular body protein 2B)
- HGSNAT (heparan-alpha-glucosaminide N-acetyltransferase)
- NPC1 (NPC intracellular cholesterol transporter 1)
- NPC2 (NPC intracellular cholesterol transporter 2)
- PPT1 (palmitoyl-protein thioesterase 1)
- PSAP (prosaposin)
- TPK1 (thiamin pyrophosphokinase 1)
